Organism: Homo sapiens
Source: GeneSigDB
Tissue: Stem Cell
Study organism: Human
Platform: Affymetrix human genome U133 (HG-U133A and HG-133B)
Source paper: PMID 15466190, Table11

Genes (58):
- SASH1 (SAM and SH3 domain containing 1)
- RBBP4 (RB binding protein 4, chromatin remodeling factor)
- ETS1 (ETS proto-oncogene 1, transcription factor)
- NSFL1C (NSFL1 cofactor)
- ZRANB1 (zinc finger RANBP2-type containing 1)
- FAM167A (family with sequence similarity 167 member A)
- GNA13 (G protein subunit alpha 13)
- TOX2 (TOX high mobility group box family member 2)
- CALU (calumenin)
- TBX3 (T-box transcription factor 3)
- ELK3 (ETS transcription factor ELK3)
- PRXL2A (peroxiredoxin like 2A)
- HDHD5 (haloacid dehalogenase like hydrolase domain containing 5)
- MTHFD1L (methylenetetrahydrofolate dehydrogenase (NADP+ dependent) 1 like)
- PCDHGA1 (protocadherin gamma subfamily A, 1)
- FRMD6 (FERM domain containing 6)
- ASNS (asparagine synthetase (glutamine-hydrolyzing))
- MGME1 (mitochondrial genome maintenance exonuclease 1)
- NUCKS1 (nuclear casein kinase and cyclin dependent kinase substrate 1)
- PCDHGC3 (protocadherin gamma subfamily C, 3)
- PPP6R3 (protein phosphatase 6 regulatory subunit 3)
- UBASH3B (ubiquitin associated and SH3 domain containing B)
- EFEMP1 (EGF-like fibulin extracellular matrix protein 1)
- PDE10A (phosphodiesterase 10A)
- PLTP (phospholipid transfer protein)
- KRT19 (keratin 19)
- HMGB1 (high mobility group box 1)
- KHDRBS1 (KH RNA binding domain containing, signal transduction associated 1)
- SHISA2 (shisa family member 2)
- RRM2 (ribonucleotide reductase regulatory subunit M2)
- LIPG (lipase G, endothelial type)
- LRR1 (leucine rich repeat protein 1)
- MMP14 (matrix metallopeptidase 14)
- FOXD1 (forkhead box D1)
- DUSP6 (dual specificity phosphatase 6)
- CCN2 (cellular communication network factor 2)
- RASA3 (RAS p21 protein activator 3)
- DNER (delta/notch like EGF repeat containing)
- NRK (Nik related kinase)
- SPIN1 (spindlin 1)
- C2orf69 (chromosome 2 open reading frame 69)
- PTPRO (protein tyrosine phosphatase receptor type O)
- CALD1 (caldesmon 1)
- NOP58 (NOP58 ribonucleoprotein)
- PCDHGA3 (protocadherin gamma subfamily A, 3)
- ALDH1A3 (aldehyde dehydrogenase 1 family member A3)
- PLOD2 (procollagen-lysine,2-oxoglutarate 5-dioxygenase 2)
- EIF5A2 (eukaryotic translation initiation factor 5A2)
- ASAP1 (ArfGAP with SH3 domain, ankyrin repeat and PH domain 1)
- CTSC (cathepsin C)
- IL13RA1 (interleukin 13 receptor subunit alpha 1)
- PRSS23 (serine protease 23)
- SSR3 (signal sequence receptor subunit 3)
- SERPINB2 (serpin family B member 2)
- AFAP1L1 (actin filament associated protein 1 like 1)
- COL5A2 (collagen type V alpha 2 chain)
- PCDHGA11 (protocadherin gamma subfamily A, 11)
- PALM2AKAP2 (PALM2 and AKAP2 fusion)

Signature: StemCell_Moreno04_62genes
Table 1 PP2A-dependent genes with similar profiles in tumorigenic HEK-TERST and HEK-TERASB56? lines that are clustered in Fig. 2D<$REFLINK> NOTE. Fold change values are for HEK-TERST relative to HEK-TERV.
